Organism: Macaca mulatta
Source: Gene Ontology annotations
Aspect: molecular function
Evidence codes: IBA biological aspect of ancestor; IEA electronic annotation

Genes annotated directly (2):
- RNF135 (ring finger protein 135): enables, IEA
- SEC14L1 (SEC14 like lipid binding 1): enables, IBA; IEA

GO term: RIG-I binding
Binding to RIG-I, a cytosolic pattern recognition receptor that initiates an antiviral signaling pathway upon binding to viral RNA.
Identifier: GO:0039552
Synonyms: DDX58 binding; DDX58/RIG-I binding
Parent terms: is a signaling receptor binding
